Organism: Mus musculus
Source: singleCellBase
Tissue: Pituitary

Markers, PMID 31444346 (1):
Pomc

Markers, PMID 33373440 (2):
Crhr1, Tbx19

Markers, PMID 33373440 (2):
- Crhr1 (corticotropin releasing hormone receptor 1)
- Tbx19 (T-box 19)

Cell type: Corticotropes, Pituitary
Papers: Pioneer and nonpioneer factor cooperation drives lineage specific chromatin opening | Control of the Anterior Pituitary Cell Lineage Regulator POU1F1 by the Stem Cell Determinant Musashi
